Organism: Caenorhabditis elegans
Source: Gene Ontology annotations
Aspect: biological process
Evidence codes: IEA electronic annotation

Genes annotated directly (1):
- ggtb-1 (putative geranylgeranyl transferase type-2 subunit beta): involved in, IEA

Further genes annotated to more specific terms (173):
sec-62, magu-2, ego-1, srpr-3, agr-1, ZK858.6, daf-25, num-1, Y47G6A.18, osm-12, srpr-2.2, ifd-1, vps-54, gop-3, F26G1.1, R08E3.3, emc-3, phaf-1, rab-35, Y54E10BR.2, emc-2, mtx-1, dhhc-10, ZK512.4, F37F2.2,
srpa-72, lin-46, fat-3, spe-10, F38A1.8, mua-6, dct-14, Y41D4A.4, unc-11, lgl-1, ifp-1, mks-5, rab-8, ifa-1, ifd-2, rfip-1, rme-1, F21D5.7, frm-3, lin-2, lin-7, sec-61.G, K07C11.10, F25G6.8, rab-6.2,
alx-1, dhhc-6, vps-37, tom-1, nsf-1, ttc-7, lmn-1, dlg-1, vps-50, nrfl-1, Y62E10A.20, arl-5, D1069.3, ifb-1, vps-51, oxa-1, K10B2.4, mtx-2, rabr-1, rab-10, trap-3, syd-2, emc-5, tsp-12, tub-1,
apt-9, F25H2.4, icd-2, vps-35, rme-8, Y57G11C.22, unc-104, lin-10, sec-61.B, nmt-1, sec-61.A, emc-6, dhhc-2, dhhc-12, ifa-3, prx-3, unc-101, rbg-2, D2096.11, npp-8, tag-123, ifc-2, odr-4, tram-1, mgrn-1,
C31E10.6, vps-4, efr-3, C01F1.6, bcs-1, cee-1, T03F1.12, ehbp-1, spe-21, ddl-2, rep-1, ccdc-47, dhhc-9, ccd-5, sec-15, C16A11.2, M116.5, dnj-29, pkc-3, ppfr-4, prx-19, dhhc-4, sec-3, Y57G11C.33, pacs-1,
C31E10.5, npp-10, CD4.11, R12B2.2, daf-10, rei-1, moc-1, dhhc-8, sgt-1, sft-4, erm-1, mspn-1, wrb-1, dyf-1, bbs-8, ifc-1, stg-1, F25G6.9, ego-2, arl-13, rab-14, emc-1, snx-27, cox-18, srpr-1.1,
hgrs-1, dhhc-1, snx-17, npp-1, srpa-68, dhhc-7, F44A2.13, dhhc-3, snx-1, exoc-8, sdpn-1, rme-4, sec-8, ifa-4, maa-1, srpr-1.2, ifb-2, dhhc-11, snx-3, vps-52, Y43F8C.7, tsp-20, asna-1

GO term: localization within membrane
Any process in which a substance or cellular entity, such as a protein complex or organelle, is transported to, and/or maintained in, a specific location within a membrane.
Identifier: GO:0051668
Synonyms: establishment and maintenance of localization in membrane; establishment and maintenance of position in membrane; localisation within membrane; localization to membrane
Parent terms: is a cellular localization
Child terms with annotated genes: nuclear pore localization (14); protein localization to membrane (61); establishment of protein localization to membrane (72); vesicle-mediated transport to the plasma membrane (46); receptor diffusion trapping (1)
